# miR-140-3p.2/497

Organism: Mus musculus
Source: TargetScan Mouse
Method: predicted from conserved seed matches in 3' UTRs; 8mer sites are usually the strongest, then 7mer-m8 and 7mer-A1

Predicted targets whose best site is 7mer-1a (69):
- Adamts6 (ADAM metallopeptidase with thrombospondin type 1 motif 6)
- Aff4 (AF4/FMR2 family, member 4)
- Alkbh5 (alkB homolog 5, RNA demethylase)
- Anks1 (ankyrin repeat and SAM domain containing 1)
- Arid1b (AT-rich interaction domain 1B)
- Bivm (basic, immunoglobulin-like variable motif containing)
- Cacna2d4 (calcium channel, voltage-dependent, alpha 2/delta subunit 4)
- Ccar2 (cell cycle activator and apoptosis regulator 2)
- Ccdc85c (coiled-coil domain containing 85C)
- Celf1 (CUGBP, Elav-like family member 1)
- Cept1 (choline/ethanolaminephosphotransferase 1)
- Creb1 (cAMP responsive element binding protein 1)
- Ctbp1 (C-terminal binding protein 1)
- Cux1 (cut-like homeobox 1)
- Egln3 (egl-9 family hypoxia-inducible factor 3)
- Elavl2 (ELAV like RNA binding protein 2)
- Eloa (elongin A)
- Fbxo28 (F-box protein 28)
- Gad2 (glutamic acid decarboxylase 2)
- Hipk3 (homeodomain interacting protein kinase 3)
- Hmgxb4 (HMG box domain containing 4)
- Hnrnpa1 (heterogeneous nuclear ribonucleoprotein A1)
- Hnrnpa3 (heterogeneous nuclear ribonucleoprotein A3)
- Hoxa9 (homeobox A9)
- Hs3st5 (heparan sulfate (glucosamine) 3-O-sulfotransferase 5)
- Kbtbd2 (kelch repeat and BTB (POZ) domain containing 2)
- Khdrbs3 (KH domain containing, RNA binding, signal transduction associated 3)
- Klhl28 (kelch-like 28)
- Lats2 (large tumor suppressor 2)
- Map3k20 (mitogen-activated protein kinase kinase kinase 20)
- Mat2a (methionine adenosyltransferase 2A)
- Med12l (mediator complex subunit 12-like)
- Memo1 (mediator of cell motility 1)
- Mmp16 (matrix metallopeptidase 16)
- Myb (Myb proto-oncogene, transcription factor)
- Nfat5 (nuclear factor of activated T cells 5)
- Nr1i3 (nuclear receptor subfamily 1, group I, member 3)
- Nrep (neuronal regeneration related protein)
- Pank1 (pantothenate kinase 1)
- Pcdh7 (protocadherin 7)
- Pde6h (phosphodiesterase 6H, cGMP-specific, cone, gamma)
- Phf12 (PHD finger protein 12)
- Pkd2 (polycystin 2, transient receptor potential cation channel)
- Ppp1cb (protein phosphatase 1 catalytic subunit beta)
- Rab21 (RAB21, member RAS oncogene family)
- Rab7 (RAB7, member RAS oncogene family)
- Rasa2 (RAS p21 protein activator 2)
- Rbms1 (RNA binding motif, single stranded interacting protein 1)
- Rc3h1 (RING CCCH (C3H) domains 1)
- Rnf152 (ring finger protein 152)
- Runx2 (runt related transcription factor 2)
- Sema3e (sema domain, immunoglobulin domain (Ig), short basic domain, secreted, (semaphorin) 3E)
- Sp3 (trans-acting transcription factor 3)
- Spop (speckle-type BTB/POZ protein)
- Srek1 (splicing regulatory glutamine/lysine-rich protein 1)
- Tead1 (TEA domain family member 1)
- Tgfa (transforming growth factor alpha)
- Tle4 (transducin-like enhancer of split 4)
- Tmeff2 (transmembrane protein with EGF-like and two follistatin-like domains 2)
- Tnrc6a (trinucleotide repeat containing 6a)
- Trpc4 (transient receptor potential cation channel, subfamily C, member 4)
- Tspan3 (tetraspanin 3)
- Ubqln2 (ubiquilin 2)
- Vti1a (vesicle transport through interaction with t-SNAREs 1A)
- Xpr1 (xenotropic and polytropic retrovirus receptor 1)
- Zbtb18 (zinc finger and BTB domain containing 18)
- Zc3h7b (zinc finger CCCH type containing 7B)
- Zfand5 (zinc finger, AN1-type domain 5)
- Zfp644 (zinc finger protein 644)

Predicted targets whose best site is 7mer-m8 (216):
1700025G04Rik, 4930544G11Rik, Abhd17b, Actr1b, Adam17, Adcy9, Ago2, Ahdc1, Ank2, Ankrd52, Ap2a2, Aplnr, Appl1, Arf5, Arhgap17, Arid2, Ark2c, Atf2, Atg4b, Atxn7l3, Atxn7l3b, Bag4, Bahd1, Bcl2, Bcl9,
Bdnf, Btg1, Cacng1, Cask, Ccdc25, Ccdc88c, Chd6, Chn1, Chtf8, Cipc, Cmtr1, Commd2, Cpeb1, Csnk1d, Ctdsp1, Dazap2, Dcun1d1, Ddx39b, Ddx5, Dennd6a, Dlgap1, Dusp1, Edem3, Elmo2, En2,
Epha4, Erlin2, Fam199x, Fam222b, Fat3, Fbxl20, Fbxo42, Fbxw7, Fcrlb, Fhip1b, Foxg1, Foxp1, Fxyd6, G6pc2, Gabbr1, Gabrb1, Galnt2, Gdnf, Glg1, Glp1r, Glul, Gm20388, Gm49322, Gmfb, Gpr158,
Hgf, Hif1an, Hlf, Hmgcll1, Hnrnpul2, Hr, Hs6st2, Hspg2, Ikzf3, Il18rap, Il21r, Ino80d, Itk, Jag1, Kansl1, Khdrbs2, Kif1c, Kif5a, Klf4, Kpna1, Lcor, Lhfpl2, Lif, Lpcat3, Lrrc39,
Lypla1, Mafg, Man2a1, Map1lc3a, Mapkapk2, Mark3, Mau2, Mecp2, Med13, Melk, Mier3, Mllt3, Mob2, Mosmo, Mrpl14, Mrtfb, Msi2, Mtss1, Nefl, Neu1, Ngb, Nqo1, Nr2f2, Nup153, Nxn,
Ola1, Onecut2, Otud7b, Otx2, Parg, Pcdh17, Pdss2, Pfn4, Phf6, Plekha1, Plekhg3, Pnpo, Poglut1, Prox1, Pten, Ptpn21, Ptrhd1, Pura, Pygo1, Rab2a, Rab3b, Rab8b, Rap1b, Rbfox2, Ret,
Rgs3, Rhoa, Rnf44, Robo2, Rpl11, Runx1t1, Satb2, Schip1, Scn1a, Scn3a, Sh3bgrl2, Skil, Slain2, Slc30a3, Slc35f1, Slc41a2, Slc6a9, Slc7a14, Slc8a1, Smarcc1, Smurf1, Snx12, Sobp, Son, Sox12,
Sp4, Sppl3, Spry4, Stk38l, Suz12, Syt2, Tenm1, Tet3, Tgif2, Thap11, Tmed8, Tmem178b, Tmx2, Trim39, Trim71, Trp53inp1, Tstd2, Ttyh3, Ubn2, Unc5c, Unc5cl, Usp31, Usp34, Vps26b, Wbp1l,
Wdr13, Wdr37, Wee1, Wnt2b, Wnt5a, Wnt9a, Xkr8, Ywhag, Zfp24, Zfp251, Zfp346, Zfp697, Zfp777, Zfpm2, Zfyve26, Znhit6

Predicted targets whose best site is 8mer (114):
Adam10, Aldh1a3, Anapc1, Ap1g1, Aph1a, Appbp2, Arih1, Atl2, Atp1a2, Bace1, Bsn, C1galt1, Carinh, Ccnh, Ccnt2, Cdyl2, Cldn1, Cnep1r1, Cobll1, Cul3, D5Ertd579e, Dcbld1, Dennd11, Dnaaf10, Dnm1,
Drp2, Dyrk2, Exph5, Extl3, Faim, Far1, Fbxo33, Fgf9, Fnbp1, Fzd5, Gm4861, Gopc, Gpr149, Homer1, Ifi35, Il19, Kctd11, Kctd6, Kmt5b, Ldaf1, Marchf6, Marcks, Mdga2, Meis2, Mlxip,
Mvb12b, Myo5a, Myoz2, Ndnf, Ndst1, Nkrf, Nova1, Nsf, Oprm1, Pag1, Pcdh11x, Pcdh8, Pde3a, Pde5a, Peak1, Pik3r3, Plpp3, Pnma2, Pofut4, Pou2f1, Ppargc1a, Prcp, Prkg1, Psmd2, Ptch1,
Rab1a, Rab35, Rasgef1b, Rasip1, Rbm26, Reln, Rfx7, Rnf149, Rps6ka3, Rspry1, Rtn4, Samd8, Scml4, Sirpa, Sirt1, Slc5a3, Smarca2, Smarcc2, Snx25, Sos1, Ssr3, Stag2, Suco, Ten1, Tgfb3,
Thg1l, Tmppe, Trim33, Trps1, Tubgcp6, Tyro3, Ubap2l, Utp3, Vangl2, Vwa1, Wdfy1, Zbtb35, Zc3h6, Zfp276
